Transcription factor: SNAI2 (snail family transcriptional repressor 2) (part 1 of 4)
Species: Homo sapiens
Database: TFLink, small- and large-scale evidence

Targets (11351):
A1BG, A2M, A3GALT2, AAAS, AACS, AAK1, AAMDC, AAMP, AANAT, AAR2, AARS1, AARS2, AARSD1, AASDH, AASDHPPT, AASS, AATF, ABAT, ABCA1, ABCA10, ABCA12, ABCA13, ABCA2, ABCA3, ABCA5,
ABCA7, ABCB1, ABCB10, ABCB8, ABCB9, ABCC1, ABCC11, ABCC12, ABCC3, ABCC5, ABCD1, ABCD2, ABCD3, ABCD4, ABCE1, ABCG1, ABCG4, ABCG8, ABHD10, ABHD11, ABHD12, ABHD13, ABHD14A, ABHD15, ABHD16A,
ABHD16B, ABHD17A, ABHD17B, ABHD18, ABHD2, ABHD3, ABHD5, ABHD8, ABI2, ABI3, ABI3BP, ABITRAM, ABL1, ABL2, ABLIM1, ABLIM2, ABLIM3, ABR, ABRACL, ABRAXAS1, ABT1, ABTB1, ABTB2, ABTB3, ACAA1,
ACAA2, ACACB, ACAD10, ACAD8, ACAD9, ACADL, ACADSB, ACADVL, ACAP1, ACAP2, ACAP3, ACAT1, ACBD3, ACBD4, ACBD5, ACBD6, ACBD7, ACD, ACE, ACER2, ACER3, ACHE, ACKR2, ACLY, ACMSD,
ACO1, ACO2, ACOT11, ACOT13, ACOT2, ACOT7, ACOT8, ACOT9, ACOX1, ACOX3, ACOXL, ACP1, ACP2, ACP5, ACP6, ACR, ACSBG1, ACSF2, ACSF3, ACSL1, ACSL3, ACSL6, ACSM3, ACSS1, ACSS2,
ACTA1, ACTB, ACTBL2, ACTG1, ACTG2, ACTL10, ACTL6A, ACTL6B, ACTL7A, ACTMAP, ACTN1, ACTN3, ACTN4, ACTR10, ACTR1A, ACTR1B, ACTR2, ACTR3, ACTR3B, ACTR3C, ACTR6, ACTR8, ACVR1, ACVR1C, ACVR2B,
ACY1, ACY3, ACYP1, ACYP2, ADA, ADA2, ADAD2, ADAM10, ADAM11, ADAM15, ADAM17, ADAM22, ADAM23, ADAM29, ADAM30, ADAM8, ADAMTS1, ADAMTS14, ADAMTS15, ADAMTS16, ADAMTS17, ADAMTS18, ADAMTS5, ADAMTSL2, ADAMTSL3,
ADAMTSL4, ADAP1, ADAP2, ADAR, ADARB1, ADARB2, ADAT1, ADAT2, ADCK1, ADCK2, ADCK5, ADCY1, ADCY3, ADCY4, ADCY5, ADCY6, ADCY7, ADCYAP1, ADD1, ADD2, ADGRA1, ADGRA3, ADGRB1, ADGRB2, ADGRB3,
ADGRD2, ADGRE2, ADGRE3, ADGRE5, ADGRF1, ADGRF2P, ADGRF3, ADGRF4, ADGRG1, ADGRG5, ADGRG6, ADGRG7, ADGRL1, ADGRL2, ADGRV1, ADH5, ADHFE1, ADI1, ADIG, ADIPOR2, ADIRF, ADK, ADM, ADM5, ADNP,
ADNP2, ADO, ADORA1, ADORA2A, ADORA2B, ADPGK, ADPRH, ADPRS, ADRA1A, ADRA1D, ADRA2A, ADRB1, ADRM1, ADSL, ADSS1, AEBP1, AEN, AFAP1, AFAP1L1, AFDN, AFF1, AFF4, AFG2B, AFG3L2, AFTPH,
AGA, AGAP1, AGAP3, AGBL2, AGBL5, AGFG1, AGK, AGL, AGO2, AGO3, AGPAT1, AGPAT3, AGPAT4, AGPAT5, AGPS, AGR2, AGRN, AGRP, AGTPBP1, AGTRAP, AGXT, AHCY, AHCYL1, AHCYL2, AHI1,
AHNAK, AHNAK2, AHRR, AHSA1, AHSA2P, AIF1L, AIFM1, AIFM2, AIFM3, AIG1, AIM2, AIMP2, AIPL1, AIRE, AIRIM, AJAP1, AJM1, AJUBA, AK2, AK3, AK4, AK5, AK6, AK7, AK9,
AKAIN1, AKAP1, AKAP10, AKAP11, AKAP12, AKAP17A, AKAP19, AKAP5, AKAP6, AKAP7, AKAP8L, AKAP9, AKIP1, AKIRIN1, AKNA, AKNAD1, AKR1A1, AKR1B1, AKR1C1, AKR1D1, AKR1E2, AKR7A2, AKT1, AKT1S1, AKT2,
AKT3, AKTIP, ALAD, ALAS1, ALAS2, ALCAM, ALDH16A1, ALDH18A1, ALDH1A2, ALDH1A3, ALDH1L2, ALDH3A1, ALDH3A2, ALDH3B1, ALDH4A1, ALDH5A1, ALDH6A1, ALDH7A1, ALDOA, ALDOB, ALDOC, ALG1, ALG10, ALG10B, ALG11,
ALG12, ALG3, ALG5, ALG6, ALG8, ALG9, ALKAL2, ALKBH1, ALKBH2, ALKBH3, ALKBH4, ALKBH5, ALKBH6, ALOX12B, ALOX5, ALOX5AP, ALOXE3, ALPK1, ALS2, ALS2CL, ALX3, ALYREF, AMBRA1, AMD1, AMDHD1,
AMER1, AMER3, AMFR, AMHR2, AMIGO1, AMMECR1, AMN, AMOTL1, AMOTL2, AMPD2, AMPD3, AMT, AMZ2, ANAPC1, ANAPC11, ANAPC13, ANAPC16, ANAPC2, ANAPC4, ANAPC5, ANAPC7, ANG, ANGEL1, ANGPTL4, ANGPTL5,
ANGPTL6, ANK2, ANK3, ANKAR, ANKDD1A, ANKEF1, ANKFY1, ANKHD1, ANKHD1-EIF4EBP3, ANKLE1, ANKMY1, ANKMY2, ANKRA2, ANKRD1, ANKRD10, ANKRD11, ANKRD12, ANKRD13A, ANKRD13B, ANKRD16, ANKRD17, ANKRD18A, ANKRD18B, ANKRD2, ANKRD20A2P,
ANKRD20A3P, ANKRD20A4P, ANKRD20A8P, ANKRD22, ANKRD23, ANKRD24, ANKRD26, ANKRD27, ANKRD28, ANKRD29, ANKRD30BL, ANKRD31, ANKRD33, ANKRD33B, ANKRD34A, ANKRD34B, ANKRD35, ANKRD36, ANKRD36B, ANKRD36C, ANKRD37, ANKRD39, ANKRD40, ANKRD40CL, ANKRD44,
ANKRD46, ANKRD50, ANKRD53, ANKRD54, ANKRD6, ANKRD63, ANKRD65, ANKRD9, ANKS1A, ANKS1B, ANKS3, ANKS6, ANKUB1, ANKZF1, ANO1, ANO10, ANO2, ANO3, ANO4, ANO5, ANO6, ANO7, ANO8, ANO9, ANP32A,
ANP32E, ANPEP, ANTKMT, ANTXR2, ANXA1, ANXA11, ANXA13, ANXA2, ANXA2R, ANXA3, ANXA4, ANXA7, ANXA8, ANXA9, AOC3, AOPEP, AOX1, AP1B1, AP1G1, AP1G2, AP1M1, AP1M2, AP1S1, AP1S2, AP1S3,
AP2A1, AP2A2, AP2B1, AP2S1, AP3B1, AP3B2, AP3D1, AP3M1, AP3M2, AP3S2, AP4B1, AP4E1, AP4M1, AP4S1, AP5B1, AP5M1, AP5S1, AP5Z1, APAF1, APBA1, APBA2, APBA3, APBB1, APBB1IP, APBB2,
APC, APC2, APCDD1, APCDD1L, APEH, APEX1, APH1A, API5, APIP, APLN, APLP1, APLP2, APOA5, APOBEC1, APOBEC2, APOBEC3A, APOBEC3B, APOBEC3F, APOBEC3G, APOBEC3H, APOBR, APOC1, APOE, APOH, APOL2,
APOL6, APOLD1, APOM, APP, APPBP2, APPL1, APPL2, APRT, APTX, AQP11, AQP12A, AQP3, AQP4, AQP5, AQP6, AQP7, AQR, ARAF, ARAP1, ARAP2, ARAP3, ARB2A, ARC, AREG, AREL1,
ARF1, ARF3, ARF4, ARFGAP1, ARFGEF1, ARFGEF2, ARFGEF3, ARFIP1, ARFRP1, ARG2, ARGLU1, ARHGAP1, ARHGAP10, ARHGAP11A, ARHGAP11B, ARHGAP12, ARHGAP15, ARHGAP17, ARHGAP18, ARHGAP19, ARHGAP20, ARHGAP21, ARHGAP22, ARHGAP23, ARHGAP24,
ARHGAP26, ARHGAP27, ARHGAP28, ARHGAP29, ARHGAP31, ARHGAP32, ARHGAP33, ARHGAP36, ARHGAP39, ARHGAP4, ARHGAP40, ARHGAP44, ARHGAP45, ARHGAP5, ARHGAP6, ARHGAP8, ARHGAP9, ARHGDIA, ARHGDIB, ARHGDIG, ARHGEF10, ARHGEF10L, ARHGEF11, ARHGEF12, ARHGEF15,
ARHGEF16, ARHGEF17, ARHGEF18, ARHGEF2, ARHGEF28, ARHGEF3, ARHGEF37, ARHGEF38, ARHGEF39, ARHGEF4, ARHGEF40, ARHGEF7, ARID1A, ARID1B, ARID2, ARID3A, ARID3B, ARID3C, ARID4A, ARID4B, ARID5A, ARIH1, ARIH2, ARK2N, ARL1,
ARL10, ARL13B, ARL14EP, ARL15, ARL16, ARL2BP, ARL3, ARL4A, ARL4C, ARL4D, ARL5B, ARL6, ARL6IP1, ARL6IP4, ARL6IP5, ARL6IP6, ARL8A, ARL8B, ARMC10, ARMC12, ARMC2, ARMC5, ARMC6, ARMC7, ARMC8,
ARMC9, ARMCX2, ARMCX4, ARMCX6, ARMH1, ARMH3, ARMH4, ARNT, ARNT2, ARPC1A, ARPC1B, ARPC2, ARPC3, ARPC5, ARPC5L, ARPIN, ARPIN-AP3S2, ARPP21, ARRB2, ARRDC1, ARRDC2, ARRDC3, ARRDC4, ARSA, ARSB,
ARSD, ARSG, ARSK, ARTN, ARV1, ARVCF, ARX, AS3MT, ASAH1, ASAH2B, ASAP1, ASAP2, ASB1, ASB13, ASB16, ASB2, ASB3, ASB6, ASB7, ASCC1, ASCC2, ASCC3, ASCL2, ASDURF, ASF1A,
ASF1B, ASGR1, ASH1L, ASIC1, ASIC2, ASIC3, ASL, ASMTL, ASNS, ASNSD1, ASPH, ASPHD2, ASPNAT, ASPSCR1, ASRGL1, ASS1, ASTE1, ASTL, ASXL1, ASXL2, ATAD2, ATAD2B, ATAD3A, ATAD3B, ATAD3C,
ATAT1, ATF1, ATF2, ATF4, ATF5, ATF6, ATF7, ATF7-NPFF, ATF7IP, ATF7IP2, ATG10, ATG101, ATG12, ATG13, ATG14, ATG16L1, ATG16L2, ATG2B, ATG4A, ATG4B, ATG4C, ATG4D, ATG5, ATG7, ATG9A,
ATG9B, ATIC, ATL1, ATL2, ATL3, ATMIN, ATN1, ATOH7, ATOH8, ATOSA, ATOSB, ATOX1, ATP10B, ATP10D, ATP11A, ATP11B, ATP13A1, ATP13A2, ATP13A3, ATP13A4, ATP1A1, ATP1A3, ATP1B1, ATP1B3, ATP2A2,
ATP2A3, ATP2B1, ATP2B3, ATP2C2, ATP5F1A, ATP5F1B, ATP5F1C, ATP5F1D, ATP5MC1, ATP5MC2, ATP5ME, ATP5MF, ATP5MF-PTCD1, ATP5MG, ATP5MJ, ATP5MK, ATP5PD, ATP5PF, ATP5PO, ATP6AP1, ATP6V0A1, ATP6V0A2, ATP6V0B, ATP6V0C, ATP6V0D1,
ATP6V0E2, ATP6V1A, ATP6V1B2, ATP6V1C1, ATP6V1C2, ATP6V1D, ATP6V1F, ATP6V1G2, ATP6V1G2-DDX39B, ATP6V1H, ATP7B, ATP8A1, ATP8B1, ATP8B2, ATP8B3, ATP8B4, ATP9A, ATP9B, ATPAF1, ATPAF2, ATPSCKMT, ATR, ATRAID, ATRIP, ATXN1,
ATXN1L, ATXN2, ATXN2L, ATXN3, ATXN7, ATXN7L1, ATXN7L2, ATXN7L3, AUH, AUNIP, AUP1, AURKA, AURKAIP1, AURKB, AUTS2, AVEN, AVIL, AVL9, AVPI1, AVPR1A, AVPR1B, AVPR2, AXIN1, AXIN2, AXL,
AZIN1, B2M, B3GALNT1, B3GALT6, B3GAT3, B3GLCT, B3GNT2, B3GNT3, B3GNT4, B3GNT7, B3GNT8, B4GALNT1, B4GALNT2, B4GALNT3, B4GALNT4, B4GALT1, B4GALT2, B4GALT3, B4GALT4, B4GALT5, B4GALT6, B4GALT7, B4GAT1, B9D1, BAALC,
BABAM1, BABAM2, BACE1, BACE2, BACH1, BACH2, BAD, BAG1, BAG3, BAG5, BAG6, BAHCC1, BAHD1, BAIAP2, BAIAP2L1, BAIAP2L2, BAIAP3, BAK1, BAMBI, BANF1, BANF2, BANK1, BANP, BAP1, BAP18,
BARHL1, BARHL2, BARX2, BASP1, BATF, BATF3, BAX, BAZ1A, BAZ1B, BAZ2B, BBC3, BBIP1, BBLN, BBOF1, BBOX1, BBS1, BBS10, BBS2, BBS5, BBX, BCAM, BCAP29, BCAP31, BCAR1, BCAR3,
BCAS3, BCAS4, BCAT2, BCDIN3D, BCKDHA, BCKDHB, BCL11A, BCL2, BCL2A1, BCL2L1, BCL2L10, BCL2L12, BCL2L13, BCL2L2, BCL3, BCL6, BCL7A, BCL7B, BCL9L, BCOR, BCORL1, BCR, BCS1L, BDH1, BDKRB2,
BDNF, BDP1, BEAN1, BECN1, BEGAIN, BEND3, BEND7, BEST1, BEST2, BEST3, BET1L, BEX2, BEX4, BFAR, BFSP1, BGLAP, BHLHA15, BHLHA9, BHLHE40, BHLHE41, BHMT2, BICD1, BICDL1, BICDL2, BICRA,
BICRAL, BID, BIN1, BIN2, BIN3, BIRC3, BIRC5, BIRC6, BIRC7, BIVM-ERCC5, BKGD, BLCAP, BLM, BLNK, BLOC1S2, BLOC1S3, BLOC1S6, BLTP2, BLTP3A, BLTP3B, BLVRA, BLVRB, BLZF1, BMAL1, BMAL2,
BMERB1, BMF, BMI1, BMP1, BMP2, BMP3, BMP4, BMP6, BMP8A, BMP8B, BMPER, BMS1, BNC1, BNC2, BNIP1, BNIP2, BNIP3, BNIP3L, BNIPL, BOC, BOD1, BOD1L1, BOLA1, BOLA3, BOLL,
BOP1, BORCS5, BORCS7, BORCS7-ASMT, BORCS8, BPGM, BPI, BPIFA1, BPIFB1, BPIFC, BPNT1, BPNT2, BPTF, BRAP, BRAT1, BRCA1, BRCA2, BRCC3, BRD1, BRD10, BRD2, BRD3, BRD3OS, BRD4, BRD7,
BRD8, BRD9, BRF1, BRF2, BRI3, BRI3BP, BRICD5, BRINP1, BRINP2, BRIX1, BRME1, BRMS1, BROX, BRPF3, BRSK1, BRSK2, BRWD1, BSCL2, BSDC1, BSG, BSN, BSND, BSPRY, BST2, BSX,
BTAF1, BTBD1, BTBD10, BTBD19, BTBD3, BTBD6, BTBD7, BTBD8, BTBD9, BTC, BTD, BTF3, BTF3L4, BTG1, BTG2, BTG4, BTN2A2, BTN3A1, BTNL9, BUB1, BUD13, BUD23, BZW2, C10orf143, C10orf53,
C10orf55, C10orf67, C10orf90, C11orf24, C11orf52, C11orf68, C11orf91, C11orf98, C12orf42, C12orf56, C12orf60, C13orf46, C14orf180, C14orf93, C15orf40, C15orf61, C15orf62, C16orf46, C16orf90, C16orf95, C17orf113, C17orf58, C17orf75, C17orf78, C18orf21,
C18orf32, C19orf12, C19orf25, C19orf33, C19orf48P, C19orf67, C19orf81, C1D, C1GALT1, C1orf105, C1orf116, C1orf141, C1orf159, C1orf167, C1orf174, C1orf21, C1orf210, C1orf35, C1orf50, C1orf52, C1orf53, C1orf54, C1orf94, C1QBP, C1QC,
C1QL1, C1QL3, C1QTNF1, C1QTNF3-AMACR, C1QTNF5, C1QTNF6, C1QTNF9B, C1RL, C1S, C20orf203, C21orf91, C22orf39, C2CD2, C2CD2L, C2CD4A, C2CD4C, C2CD5, C2orf15, C2orf68, C2orf72, C2orf76, C2orf81, C2orf92, C3orf38, C3orf52,
C3orf80, C4orf46, C5AR1, C5orf24, C5orf47, C5orf63, C5orf67, C6orf132, C6orf136, C6orf141, C6orf15, C6orf52, C6orf62, C7orf25, C7orf57, C8G, C8orf33, C8orf44, C8orf48, C8orf58, C8orf74, C8orf76, C8orf82, C8orf88, C9orf40,
C9orf43, C9orf50, C9orf57, C9orf72, C9orf78, C9orf85, CA10, CA11, CA12, CA13, CA14, CA4, CA7, CAAP1, CAB39, CAB39L, CABIN1, CABLES1, CABLES2, CABP1, CABP4, CABP7, CABYR, CACFD1, CACHD1,
CACNA1A, CACNA1C, CACNA1D, CACNA1E, CACNA1F, CACNA1H, CACNA1S, CACNA2D1, CACNA2D2, CACNA2D3, CACNA2D4, CACNB1, CACNB3, CACNB4, CACNG2, CACNG6, CACTIN, CACUL1, CACYBP, CADM1, CADM2, CADM4, CADPS, CADPS2, CAGE1,
CALB1, CALCB, CALCOCO1, CALCR, CALD1, CALHM2, CALHM3, CALHM4, CALHM5, CALHM6, CALM1, CALM2, CALM3, CALML4, CALR, CALU, CALY, CAMK1, CAMK1D, CAMK1G, CAMK2A, CAMK2B, CAMK2D, CAMK2G, CAMK2N1,
CAMK2N2, CAMKK1, CAMKK2, CAMKMT, CAMLG, CAMP, CAMSAP1, CAMSAP2, CAMSAP3, CAMTA1, CAMTA2, CAND1, CANT1, CANX, CAP2, CAPN1, CAPN10, CAPN11, CAPN12, CAPN14, CAPN2, CAPN3, CAPN7, CAPN8, CAPNS1,
CAPNS2, CAPRIN1, CAPRIN2, CAPS, CAPS2, CAPZA2, CAPZB, CARD10, CARD11, CARD14, CARD19, CARD8, CARD9, CARHSP1, CARINH, CARMIL1, CARMIL2, CARMIL3, CARNMT1, CARNS1, CARS2, CASC3, CASD1, CASKIN2, CASP1,
CASP3, CASP4, CASP6, CASP7, CASP8, CASP9, CASQ1, CAST, CASTOR1, CASZ1, CATIP, CATSPER2, CATSPERD, CATSPERG, CATSPERQ, CAV1, CAV2, CAVIN1, CBARP, CBFA2T3, CBFB, CBL, CBLB, CBLC, CBLL1,
CBLN1, CBLN2, CBLN3, CBR1, CBR3, CBR4, CBX1, CBX3, CBX4, CBX5, CBX6, CBX7, CBX8, CBY3, CC2D1A, CC2D1B, CC2D2B, CCAR2, CCBE1, CCDC102B, CCDC106, CCDC107, CCDC110, CCDC112, CCDC12,
CCDC120, CCDC122, CCDC124, CCDC125, CCDC127, CCDC134, CCDC136, CCDC137, CCDC138, CCDC14, CCDC142, CCDC144NL, CCDC146, CCDC148, CCDC149, CCDC150, CCDC157, CCDC159, CCDC163, CCDC174, CCDC175, CCDC18, CCDC181, CCDC183, CCDC186,
CCDC187, CCDC190, CCDC195, CCDC198, CCDC200, CCDC22, CCDC25, CCDC27, CCDC28A, CCDC28A-AS1, CCDC28B, CCDC3, CCDC30, CCDC32, CCDC33, CCDC38, CCDC39, CCDC40, CCDC42, CCDC43, CCDC47, CCDC54, CCDC57, CCDC59, CCDC6,
CCDC61, CCDC62, CCDC63, CCDC66, CCDC69, CCDC7, CCDC71, CCDC71L, CCDC78, CCDC83, CCDC85A, CCDC85B, CCDC85C, CCDC86, CCDC88A, CCDC88B, CCDC88C, CCDC9, CCDC91, CCDC92, CCDC97, CCDC9B, CCER2, CCKBR, CCL20,
CCL26, CCL4L1, CCM2, CCM2L, CCN1, CCN3, CCNA1, CCNB1, CCNB2, CCNC, CCND3, CCNDBP1, CCNE1, CCNE2, CCNG1, CCNG2, CCNI, CCNI2, CCNJ, CCNJL, CCNK, CCNL1, CCNL2, CCNP, CCNQ,
CCNT2, CCNY, CCNYL1, CCP110, CCPG1, CCR10, CCR3, CCS, CCSAP, CCSER1, CCSER2, CCT2, CCT3, CCT4, CCT5, CCT6A, CCT7, CCT8, CCZ1B, CD151, CD160, CD164, CD164L2, CD180, CD1D,
CD200, CD24, CD247, CD27, CD274, CD276, CD2AP, CD300C, CD36, CD37, CD4, CD44, CD46, CD47, CD52, CD55, CD59, CD6, CD68, CD72, CD74, CD79A, CD81, CD82, CD84,
CD8A, CD9, CDA, CDC123, CDC14B, CDC16, CDC20B, CDC23, CDC25B, CDC25C, CDC27, CDC34, CDC37, CDC40, CDC42, CDC42BPA, CDC42BPB, CDC42BPG, CDC42EP1, CDC42EP2, CDC42EP3, CDC42EP4, CDC42SE1, CDC42SE2, CDC45,
CDC50A, CDC50B, CDC5L, CDC73, CDCA2, CDCA3, CDCA4, CDCA5, CDCA7L, CDCA8, CDCP1, CDH1, CDH15, CDH16, CDH2, CDH20, CDH24, CDH26, CDH3, CDH4, CDH8, CDHR2, CDHR3, CDHR4, CDIP1,
CDIPT, CDK10, CDK12, CDK13, CDK14, CDK18, CDK20, CDK2AP1, CDK2AP2, CDK4, CDK5, CDK5R1, CDK5RAP1, CDK5RAP2, CDK5RAP3, CDK6, CDK7, CDK9, CDKAL1, CDKL1, CDKL2, CDKL3, CDKN1A, CDKN1B, CDKN1C,
CDKN2A, CDKN2AIP, CDKN2B, CDKN2C, CDKN2D, CDON, CDPF1, CDS1, CDT1, CDYL, CEACAM1, CEACAM16, CEBPA, CEBPB, CEBPD, CEBPG, CEBPZOS, CECR2, CELA3A, CELA3B, CELF1, CELF2, CELF3, CELF4, CELF5,
CELF6, CELSR1, CELSR2, CELSR3, CEMIP2, CEMP1, CENATAC, CEND1, CENPB, CENPBD1P, CENPC, CENPE, CENPH, CENPI, CENPP, CENPQ, CENPS, CENPS-CORT, CENPT, CENPU, CENPV, CENPW, CENPX, CEP104, CEP112,
CEP120, CEP126, CEP131, CEP135, CEP15, CEP152, CEP162, CEP164, CEP170, CEP170B, CEP19, CEP192, CEP250, CEP290, CEP295, CEP295NL, CEP41, CEP43, CEP55, CEP57, CEP63, CEP68, CEP72, CEP76, CEP78,
CEP83, CEP85, CEP89, CEP95, CERCAM, CERKL, CERS1, CERS3, CERS4, CERS5, CES2, CES4A, CETN3, CFAP119, CFAP144, CFAP157, CFAP161, CFAP184, CFAP20, CFAP206, CFAP210, CFAP251, CFAP263, CFAP276, CFAP298-TCP10L,
CFAP299, CFAP300, CFAP36, CFAP410, CFAP43, CFAP46, CFAP53, CFAP54, CFAP57, CFAP61, CFAP65, CFAP68, CFAP69, CFAP73, CFAP91, CFAP92, CFAP95, CFAP96, CFAP97, CFAP97D1, CFAP99, CFB, CFDP1, CFH, CFL1,
CFLAR, CFTR, CGB7, CGGBP1, CGN, CGREF1, CGRRF1, CH25H, CHAC1, CHAD, CHAF1A, CHAT, CHCHD1, CHCHD3, CHCHD5, CHCHD7, CHCT1, CHD1, CHD1L, CHD2, CHD3, CHD4, CHD5, CHD7, CHD9,
CHDH, CHEK1, CHEK2, CHERP, CHFR, CHIC1, CHID1, CHKA, CHKB, CHLSN, CHML, CHMP1A, CHMP1B, CHMP2B, CHMP3, CHMP4A, CHMP4B, CHMP4C, CHMP5, CHMP6, CHMP7, CHN1, CHN2, CHODL, CHP1,
CHPF, CHPF2, CHPT1, CHRAC1, CHRD, CHRM3, CHRNA4, CHRNA5, CHRNA6, CHRNB1, CHRNB2, CHRNB4, CHRNE, CHST10, CHST11, CHST12, CHST13, CHST15, CHST3, CHSY3, CHTF18, CHTF8, CHUK, CIAO1, CIAO2A,
CIAO2B, CIAO3, CIAPIN1, CIART, CIB1, CIB2, CIB4, CIBAR1, CIDEA, CIDEB, CIDEC, CILK1, CILP2, CIMAP1B, CIMAP3, CIMIP1, CIMIP2A, CIMIP2B, CIMIP5, CIMIP6, CINP, CIP2A, CIPC, CIRBP, CIROP,
CIROZ, CIRSR, CISD1, CISD2, CIT, CITED1, CITED2, CITED4, CIZ1, CKAP2, CKAP2L, CKAP4, CKAP5, CKB, CKLF, CKM, CKMT2, CKS1B, CKS2, CLASP1, CLASP2, CLASRP, CLBA1, CLCA2, CLCA4,
CLCC1, CLCF1, CLCN2, CLCN3, CLCN4, CLCN5, CLCN6, CLCN7, CLCNKA, CLCNKB, CLDN1, CLDN10, CLDN12, CLDN15, CLDN16, CLDN2, CLDN23, CLDN24, CLDN25, CLDN3, CLDN4, CLDN6, CLDN7, CLDN9, CLDND1,
CLEC16A, CLEC19A, CLEC2L, CLHC1, CLIC1, CLIC4, CLIC5, CLINT1, CLIP1, CLIP2, CLIP3, CLK3, CLMB, CLN3, CLN5, CLN6, CLN8, CLP1, CLPB, CLPSL2, CLPTM1, CLPTM1L, CLPX, CLRN2, CLSTN1,
CLSTN3, CLTA, CLTB, CLTC, CLTCL1, CLU, CLUH, CLUL1, CLYBL, CMAS, CMBL, CMC1, CMC4, CMIP, CMPK2, CMSS1, CMTM2, CMTM3, CMTM4, CMTM7, CMTM8, CMTR1, CNBD2, CNDP2, CNEP1R1,
CNGA1, CNGA4, CNGB1, CNIH2, CNIH3, CNIH4, CNKSR1, CNKSR2, CNKSR3, CNN1, CNN3, CNNM2, CNNM3, CNNM4, CNOT1, CNOT10, CNOT11, CNOT12, CNOT2, CNOT3, CNOT4, CNOT6, CNOT6L, CNOT7, CNOT8,
CNP, CNPPD1, CNPY1, CNPY2, CNPY3, CNR1, CNRIP1, CNST, CNTF, CNTFR, CNTN1, CNTN2, CNTN4, CNTNAP1, CNTNAP2, CNTNAP5, CNTRL, CNTROB, COA1, COA4, COA5, COA6, COA7, COA8, COBL,
COBLL1, COCH, COG1, COG2, COG3, COG4, COG5, COG7, COG8, COIL, COL12A1, COL13A1, COL16A1, COL17A1, COL18A1, COL1A1, COL1A2, COL20A1, COL22A1, COL25A1, COL26A1, COL27A1, COL2A1, COL4A1, COL4A2,
COL4A3, COL4A4, COL4A5, COL4A6, COL5A3, COL6A1, COL7A1, COL8A1, COL8A2, COL9A2, COL9A3, COLQ, COMMD1, COMMD10, COMMD2, COMMD6, COMMD7, COMMD8, COMMD9, COMP, COMT, COMTD1, COP1, COPA, COPB1,
COPG1, COPG2, COPS2, COPS3, COPS5, COPS6, COPS7B, COPS9, COQ10A, COQ4, COQ5, COQ6, COQ7, COQ8A, COQ8B, COQ9, CORIN, CORO1A, CORO1B, CORO1C, CORO2A, CORO2B, CORO6, CORO7, CORO7-PAM16,
CORT, COTL1, COX10, COX11, COX14, COX15, COX16, COX17, COX18, COX19, COX20, COX4I1, COX4I2, COX5A, COX6A2, COX6B1, COX6B2, COX6C, COX7A2L, COX7C, COXFA4, COXFA4L2, COXFA4L3, CPA1, CPA5,
CPA6, CPAMD8, CPD, CPEB1, CPEB2, CPEB3, CPEB4, CPED1, CPLANE2, CPLX2, CPLX3, CPM, CPNE2, CPNE3, CPNE4, CPNE5, CPNE6, CPNE7, CPNE9, CPOX, CPQ, CPSF1, CPSF2, CPSF3, CPSF4,
CPSF6, CPSF7, CPT1A, CPT1B, CPT1C, CPTP, CPVL, CR1L, CR2, CRABP2, CRACD, CRACDL, CRACR2B, CRADD, CRAMP1, CRAT, CRB3, CRBN, CRCP, CRCT1, CREB1, CREB3L1, CREBBP, CREBZF, CREG1,
CREG2, CRELD1, CREM, CRHR1, CRHR2, CRIP1, CRIP2, CRIP3, CRIPAK, CRIPT, CRISPLD1, CRK, CRKL, CRLF1, CRLF3, CRLS1, CRMP1, CRNKL1, CROCC, CROCC2, CROT, CRTAM, CRTAP, CRTC1, CRTC2,
CRTC3, CRY2, CRYAB, CRYBG1, CRYBG2, CRYBG3, CRYGB, CRYGS, CRYL1, CRYM, CRYZL1, CS, CSAD, CSDE1, CSE1L, CSF1, CSF1R, CSF2, CSF3, CSGALNACT1, CSGALNACT2, CSK, CSKMT, CSMD2, CSNK1A1,
CSNK1D, CSNK1E, CSNK1G1, CSNK1G2, CSNK1G3, CSNK2A2, CSPG4, CSPG5, CSPP1, CSRP1, CST6, CST7, CST8, CSTB, CSTF1, CSTF2T, CSTL1, CSTPP1, CT62, CTBP1, CTBP2, CTBS, CTC1, CTCF, CTDNEP1,
CTDP1, CTDSP1, CTDSP2, CTDSPL2, CTH, CTIF, CTNNA1, CTNNA2, CTNNB1, CTNNBIP1, CTNND1, CTNND2, CTNS, CTPS1, CTPS2, CTRB2, CTRC, CTRL, CTSB, CTSC, CTSD, CTSH, CTSS, CTSV, CTSW,
CTSZ, CTTN, CTTNBP2, CTU1, CTU2, CTXN1, CTXN2, CTXND2, CUEDC1, CUEDC2, CUL2, CUL3, CUL4A, CUL5, CUL7, CUTA, CUTC, CUX1, CUX2, CWC25, CWC27, CWF19L1, CWH43, CXADR, CXCL1,
CXCL12, CXCL14, CXCL16, CXCL2, CXCL3, CXCL6, CXCR1, CXCR4, CXXC1, CXXC4, CXXC5, CYB561, CYB561D1, CYB561D2, CYB5A, CYB5B, CYB5D2, CYB5R2, CYB5R3, CYB5R4, CYB5R5, CYBC1, CYC1, CYCS, CYFIP1,
CYFIP2, CYGB, CYLD, CYP19A1, CYP1B1, CYP20A1, CYP24A1, CYP26A1, CYP26B1, CYP2R1, CYP2U1, CYP2W1, CYP39A1, CYP3A4, CYP46A1, CYP4B1, CYP4F3, CYP4V2, CYP51A1, CYRIB, CYSLTR2, CYSRT1, CYSTM1, CYTH1, CYTH3,
D2HGDH, DAAM1, DAB2, DAB2IP, DACT1, DACT3, DAD1, DAGLB, DALRD3, DAND5, DAOA, DAP, DAP3, DAPK1, DAPK3, DAPP1, DAW1, DAXX, DAZAP1, DAZAP2, DBF4, DBI, DBN1, DBNDD1, DBNDD2,
DBNL, DBP, DBR1, DCAF1, DCAF12, DCAF13, DCAF16, DCAF17, DCAF5, DCAF6, DCAF8, DCAKD, DCBLD1, DCBLD2, DCDC2, DCDC2B, DCDC2C, DCK, DCLK2, DCLRE1A, DCLRE1C, DCP1A, DCP1B, DCP2, DCPH1,
DCPS, DCTD, DCTN5, DCTN6, DCTPP1, DCUN1D2, DCUN1D3, DCUN1D4, DDAH1, DDAH2, DDB1, DDB2, DDHD1, DDHD2, DDIAS, DDIT3, DDIT4, DDIT4L, DDOST, DDR1, DDRGK1, DDX1, DDX11, DDX17, DDX18,
DDX19A, DDX19B, DDX21, DDX23, DDX24, DDX25, DDX31, DDX3X, DDX3Y, DDX41, DDX42, DDX46, DDX47, DDX5, DDX51, DDX54, DDX55, DDX59, DDX6, DDX60L, DEAF1, DECR1, DECR2, DEDD, DEDD2,
DEF6, DEF8, DEFB134, DEGS1, DEGS2, DEK, DELE1, DENND10, DENND11, DENND1A, DENND1B, DENND2A, DENND2B, DENND2C, DENND3, DENND4C, DENND5A, DENND6A, DENND6B, DENR, DEPDC1, DEPDC1B, DEPDC4, DEPDC5, DEPDC7,
DEPP1, DERL2, DERL3, DERPC, DESI1, DESI2, DET1, DEXI, DFFA, DFFB, DGAT1, DGAT2, DGCR2, DGCR6L, DGCR8, DGKA, DGKD, DGKE, DGKI, DGKQ, DGKZ, DGLUCY, DGUOK, DHCR24, DHCR7,
DHDDS, DHDH, DHFR, DHFR2, DHODH, DHPS, DHRS1, DHRS13, DHRS2, DHRS3, DHTKD1, DHX30, DHX33, DHX34, DHX35, DHX36, DHX37, DHX38, DHX57, DHX58, DHX8, DIABLO, DIAPH1, DIAPH2, DIAPH3,
DICER1, DIDO1, DIO1, DIP2A, DIP2B, DIPK1A, DIPK1B, DIPK2A, DIRAS2, DIS3, DIS3L, DIS3L2, DISC1, DISP2, DIXDC1, DKC1, DKFZp434P228, DKK1, DKK2, DKK3, DKKL1, DLAT, DLC1, DLD, DLEC1,
DLEU1, DLEU7, DLG1, DLG2, DLG4, DLG5, DLGAP1, DLGAP2, DLGAP4, DLGAP5, DLK2, DLL4, DLST, DLX1, DLX2, DLX4, DLX6, DMAC1, DMAC2, DMAC2L, DMAP1, DMC1, DMD, DMGDH, DMKN,
DMPK, DMRTA1, DMTN, DMWD, DMXL1, DMXL2, DNA2, DNAAF1, DNAAF10, DNAAF3, DNAAF4, DNAAF5, DNAAF6, DNAAF8, DNAH10, DNAH11, DNAH14, DNAH17, DNAH2, DNAH3, DNAH5, DNAH7, DNAH8, DNAI2, DNAI3,
DNAI7, DNAJA2, DNAJA3, DNAJA4, DNAJB1, DNAJB11, DNAJB12, DNAJB14, DNAJB2, DNAJB5, DNAJB6, DNAJB8, DNAJB9, DNAJC1, DNAJC10, DNAJC11, DNAJC13, DNAJC14, DNAJC16, DNAJC17, DNAJC18, DNAJC19, DNAJC21, DNAJC25, DNAJC25-GNG10,
DNAJC27, DNAJC28, DNAJC3, DNAJC30, DNAJC4, DNAJC5, DNAJC5B, DNAJC6, DNAJC7, DNAJC8, DNAL4, DNASE1, DNASE1L1, DNASE1L2, DNASE1L3, DNASE2, DNER, DNLZ, DNM1, DNM1L, DNM2, DNMBP, DNMT1, DNMT3A, DNMT3B,
DNPH1, DNTTIP1, DNTTIP2, DOC2A, DOCK1, DOCK10, DOCK2, DOCK3, DOCK5, DOCK6, DOCK7, DOCK9, DOHH, DOK1, DOK3, DOK4, DOK7, DOLPP1, DONSON, DOP1A, DOP1B, DORIP1, DOT1L, DPAGT1, DPCD,
DPEP1, DPF1, DPF2, DPF3, DPH1, DPH3, DPH6, DPH7, DPM1, DPP10, DPP3, DPP7, DPP8, DPP9, DPPA5, DPY19L3, DPY19L4, DPYD, DPYSL2, DPYSL3, DPYSL4, DR1, DRAM1, DRAP1, DRAXIN,
DRC10, DRC11, DRC12, DRC3, DRC4, DRC5, DRD1, DRD5, DRG2, DRGX, DSC2, DSC3, DSCAM, DSCAML1, DSE, DSEL, DSG2, DSG3, DSP, DST, DSTN, DSTYK, DTD1, DTD2, DTNA,
DTNB, DTWD1, DTWD2, DTX2, DTX3L, DTYMK, DUOX1, DUOX2, DUOXA1, DUOXA2, DUS1L, DUS2, DUS3L, DUS4L, DUSP1, DUSP10, DUSP11, DUSP14, DUSP15, DUSP16, DUSP18, DUSP21, DUSP23, DUSP26, DUSP3,
DUSP4, DUSP6, DUSP7, DUSP8, DUT, DXO, DYDC2, DYM, DYNC1H1, DYNC1I2, DYNC1LI1, DYNC1LI2, DYNC2H1, DYNC2I1, DYNC2I2, DYNLL1, DYNLRB1, DYNLRB2, DYNLT2, DYNLT2B, DYNLT3, DYNLT4, DYRK1A, DYRK1B, DYRK2,
DYRK4, DYSF, DZANK1, DZIP3, E2F1, E2F2, E2F3, E2F4, E2F5, E2F6, E2F7, E2F8, E4F1, EAF1, EAF2, EAPP, EARS2, EBF2, EBNA1BP2, EBPL, ECD, ECE1, ECE2, ECEL1, ECH1,
ECHDC1, ECHDC2, ECHDC3, ECI1, ECI2, ECM2, ECPAS, ECSIT, ECT2, ECT2L, EDAR, EDARADD, EDC4, EDEM3, EDF1, EDIL3, EDN1, EDN2, EDNRA, EDRF1, EED, EEF1A1, EEF1A2, EEF1AKMT3, EEF1AKMT4,
EEF1AKMT4-ECE2, EEF1D, EEF1E1, EEF1E1-BLOC1S5, EEF1G, EEF2, EEF2K, EEF2KMT, EEFSEC, EEIG1, EEPD1, EFCAB10, EFCAB11, EFCAB12, EFCAB13, EFCAB14, EFCAB7, EFCC1, EFEMP2, EFHB, EFHC1, EFHD1, EFL1, EFNA1, EFNA3
